ubiquitin ligase inhibitor activity
Xenopus laevis, Gene Ontology annotations

Binds to and stops, prevents or reduces the activity of a ubiquitin ligase.

Identifier: GO:1990948
Parent terms: is a ubiquitin-protein transferase inhibitor activity
Aspect: molecular function
Evidence codes: ISS sequence or structural similarity

Genes annotated directly (2):
- fbxo5.L (F-box protein 5 L homeolog): enables, ISS
- fbxo5.S (F-box protein 5 S homeolog): enables, ISS
